Lactuca sativa: curated Gene Ontology annotations
Source: UniProt-GOA
Evidence codes: EXP inferred from experiment; IDA direct assay; ISS sequence or structural similarity

defense response to virus (biological process, GO:0051607)
- eIF4E (Eukaryotic translation initiation factor 4E-1): involved in, ISS

sesquiterpene biosynthetic process (biological process, GO:0051762)
- CYP71BL2 (Costunolide synthase): involved in, IDA PMID:21515683
- GAO1 (Germacrene A hydroxylase): involved in, IDA PMID:20351109

translational initiation (biological process, GO:0006413)
- eIF4E: involved in, ISS

RNA binding (molecular function, GO:0003723)
- eIF4E: enables, ISS

costunolide synthase activity (molecular function, GO:0102934)
- CYP71BL2: enables, IDA PMID:21515683

germacrene A hydroxylase activity (molecular function, GO:0106223)
- GAO1: enables, IDA PMID:20351109

translation initiation factor activity (molecular function, GO:0003743)
- eIF4E: enables, ISS

violaxanthin de-epoxidase activity (molecular function, GO:0046422)
- VDE1 (Violaxanthin de-epoxidase, chloroplastic): enables, EXP PMID:8742341; enables, EXP PMID:8692813

cytoplasm (cellular component, GO:0005737)
- eIF4E: located in, ISS

endoplasmic reticulum membrane (cellular component, GO:0005789)
- GAO1: located in, ISS

nucleus (cellular component, GO:0005634)
- eIF4E: located in, ISS
